Organism: Homo sapiens
Source: miEAA, SM2miR mature

microRNAs (1):
- hsa-miR-217-5p

microRNA set: Hemin
